Organism: Pseudomonas aeruginosa PAO1
Source: Gene Ontology annotations
Aspect: molecular function
Further genes annotated only to more specific terms: 317
Evidence codes: IBA biological aspect of ancestor; IDA direct assay; IEA electronic annotation

Genes annotated directly (4):
- dgcB (dimethylglycine catabolism protein DgcB): enables, IBA; IEA
- gbcB (protein GbcB): enables, IDA PMID:17951379; IEA; IBA
- PA1024 (nitronate monooxygenase): enables, IDA PMID:27502282; IBA
- rmd: enables, IDA PMID:11856318

Genes annotated directly: enables, IEA (185):
aceE, adhA, adhC, ahpC, ahpF, alkB1, alkB2, ambC, ambD, aroE, aruD, bcp, betB, ccpA, coxB, cysI, davD, desB, dgcA, dsbA, exaA, fadB, fadH1, fadH2, fdhA,
fdnG, fhp, folA, folD, fpr, gdhA, gdhB, glcF, gltB, gor, guaB, hom, hpcB, hpcC, ilvC, ldh, lldA, lldD, lpd3, lpdG, lpdV, mmsA, mmsB, morB, msuE,
mtlD, nadB, napA, narG, ndh, nirB, nrdB, nrdD, nuoE, nuoG, PA0058, PA0118, PA0130, PA0187, PA0193, PA0194, PA0219, PA0244, PA0366, PA0439, PA0743, PA0747, PA0840, PA0848, PA0859,
PA0863, PA1027, PA1127, PA1137, PA1146, PA1204, PA1213, PA1252, PA1253, PA1334, PA1500, PA1601, PA1602, PA1628, PA1737, PA1739, PA1779, PA1827, PA1833, PA1880, PA1881, PA1931, PA1932, PA1991, PA2033,
PA2095, PA2119, PA2125, PA2158, PA2188, PA2199, PA2217, PA2275, PA2280, PA2298, PA2310, PA2323, PA2345, PA2378, PA2379, PA2566, PA2575, PA2680, PA2714, PA2716, PA2839, PA2906, PA2909, PA2950, PA3208,
PA3256, PA3446, PA3450, PA3456, PA3500, PA3504, PA3505, PA3529, PA3534, PA3567, PA3590, PA3723, PA3943, PA4073, PA4097, PA4130, PA4148, PA4153, PA4167, PA4170, PA4189, PA4430, PA4434, PA4548, PA4615,
PA4620, PA4657, PA4734, PA4772, PA4786, PA4852, PA4899, PA4908, PA4950, PA4986, PA5046, PA5181, PA5186, PA5188, PA5190, PA5312, pdxB, proA, putA, pvcB, qor, ribD, sdhA, sdhB, soxA,
speA, sth, tauD, tpx, trxB1, trxB2, vanA, wrbA, xdhA, xenB

Genes annotated directly: enables, IEA; IBA (38):
hcnB PA2491 xylZ PA4513 PA1274 PA3498 vanB ccmG antC PA1648 exaC PA0953 PA4621 nqrF cdhA pcoA PA1933 PA2691 PA0804 PA1488 PA0421 PA3768 pobA PA4889 PA4022
PA3312 PA2477 xdhB PA5234 PA0440 PA1266 PA1576 PA2197 PA0545 PA5236 PA4331 gltD PA5349

Genes annotated directly: enables, IBA (31):
- ccmF (cytochrome c-type biogenesis protein CcmF)
- folM (short-chain dehydrogenase)
- PA0271 (hypothetical protein)
- PA0364
- PA0529 (hypothetical protein)
- PA0565 (hypothetical protein)
- PA0702 (hypothetical protein)
- PA1066 (short-chain dehydrogenase)
- PA1752 (2-dehydropantoate 2-reductase)
- PA1897 (hypothetical protein)
- PA2048 (hypothetical protein)
- PA2099 (short-chain dehydrogenase)
- PA2198 (hypothetical protein)
- PA2229 (hypothetical protein)
- PA2265 (gluconate dehydrogenase)
- PA2293 (hypothetical protein)
- PA3128 (short-chain dehydrogenase)
- PA3277 (short-chain dehydrogenase)
- PA3328 (FAD-dependent monooxygenase)
- PA3390 (hypothetical protein)
- PA3566 (hypothetical protein)
- PA3710
- PA4089 (3-ketoacyl-ACP reductase)
- PA4431 (iron-sulfur protein)
- PA4692 (sulfite oxidase subunit YedY)
- PA4832 (short-chain dehydrogenase)
- PA4882 (hypothetical protein)
- PA5130 (hypothetical protein)
- PA5327
- spdH (spermidine dehydrogenase SpdH)
- wbpA (UDP-N-acetyl-d-glucosamine 6-dehydrogenase)

GO term: oxidoreductase activity
Catalysis of an oxidation-reduction (redox) reaction, a reversible chemical reaction in which the oxidation state of an atom or atoms within a molecule is altered. One substrate acts as a hydrogen or electron donor and becomes oxidized, while the other acts as hydrogen or electron acceptor and becomes reduced.
Identifier: GO:0016491
Synonyms: redox activity
Parent terms: is a catalytic activity
Child terms with annotated genes: monooxygenase activity (42); steroid dehydrogenase activity (1); oxidoreductase activity, acting on CH-OH group of donors (108); oxidoreductase activity, acting on the CH-CH group of donors (69); oxidoreductase activity, acting on the CH-NH2 group of donors (20); oxidoreductase activity, acting on the CH-NH group of donors (23); oxidoreductase activity, acting on NAD(P)H (52); oxidoreductase activity, acting on other nitrogenous compounds as donors (11); oxidoreductase activity, acting on a sulfur group of donors (33); oxidoreductase activity, acting on a heme group of donors (25); oxidoreductase activity, acting on diphenols and related substances as donors (9); oxidoreductase activity, acting on peroxide as acceptor (26); oxidoreductase activity, acting on single donors with incorporation of molecular oxygen (23); oxidoreductase activity, acting on paired donors, with incorporation or reduction of molecular oxygen (57); oxidoreductase activity, acting on superoxide radicals as acceptor (2); oxidoreductase activity, acting on metal ions (5); oxidoreductase activity, acting on CH or CH2 groups (16); oxidoreductase activity, acting on iron-sulfur proteins as donors (3); oxidoreductase activity, acting on the aldehyde or oxo group of donors (47); oxidoreductase activity, acting on phosphorus or arsenic in donors (1); glycyl-radical enzyme activating activity (2); dioxygenase activity (36)
